Organism: Danio rerio
Source: FishEnrichr library GO Biological Process 2018
Set type: genes annotated to a Gene Ontology biological process

Genes (15):
- amotl2a (angiomotin like 2a)
- amotl2b (angiomotin like 2b)
- cdkn1a (cyclin dependent kinase inhibitor 1A)
- dlc (deltaC)
- dll4 (delta like canonical Notch ligand 4)
- foxe3 (forkhead box E3)
- meis1b (Meis homeobox 1 b)
- notch1a (notch receptor 1a)
- notch1b (notch receptor 1b)
- notch3 (notch receptor 3)
- ntn1a (netrin 1a)
- pard3ab (par-3 family cell polarity regulator alpha, b)
- pth1r (parathyroid hormone 1 receptor)
- pthlha (parathyroid hormone-like hormone a)
- tfap2b (transcription factor AP-2 beta)

Gene list: aorta development (GO:0035904)
